Organism: Rattus norvegicus
Source: Gene Ontology annotations
Aspect: biological process
Evidence codes: IBA biological aspect of ancestor; IDA direct assay; IEA electronic annotation; IMP mutant phenotype; ISO sequence orthology; ISS sequence or structural similarity; NAS non-traceable author statement; TAS traceable author statement

Genes annotated directly (14):
- Sell (selectin L): involved in, ISS; ISO
- Cdh17 (cadherin 17): acts upstream of or within, ISO | involved in, ISS; IBA
- Cdh22 (cadherin 22): involved in, IDA PMID:8626716; IBA
- Cdh2 (cadherin 2): acts upstream of or within, ISO | involved in, IMP PMID:11414796; IBA; IEA
- Cdh1 (cadherin 1): acts upstream of or within, ISO | involved in, IBA
- Pcdh12 (protocadherin 12): acts upstream of or within, ISO | involved in, IBA
- Nrxn1 (neurexin 1): involved in, ISO
- Cdh13 (cadherin 13): involved in, IBA; ISO
- Cdh16 (cadherin 16): acts upstream of or within, ISO
- Atp2c1 (ATPase secretory pathway Ca2+ transporting 1): involved in, ISS; ISO
- Ajuba (ajuba LIM protein): acts upstream of or within, ISO
- Cdh6 (cadherin 6): involved in, TAS PMID:11803548; IBA
- Selp (selectin P): involved in, ISS; ISO
- Nlgn1 (neuroligin 1): involved in, NAS PMID:18084303; IDA PMID:9325340; ISO

Genes annotated directly: involved in, IBA (10):
Cdh9, Cdh20, Cdh15, Cdh7, Cdh12, Cdh24, Cdh18, Cdh8, Cdh11, Cdh10

Complexes and other annotated entities (2):
- NLGN1(+SSA+SSB) - NRXN1-beta(-SS4) complex: involved in, NAS PMID:18084303
- NLGN1(-SSA-SSB) - NRXN1-beta(-SS4) complex: involved in, NAS PMID:18084303

GO term: calcium-dependent cell-cell adhesion
The attachment of one cell to another cell via adhesion molecules that require the presence of calcium for the interaction.
Identifier: GO:0016339
Parent terms: is a cell-cell adhesion
